GO term: BMP binding
Species: Rattus norvegicus
Database: Gene Ontology annotations
Description: Binding to a member of the bone morphogenetic protein (BMP) family.
Identifier: GO:0036122
Synonyms: bone morphogenetic protein binding
Parent terms: is a cytokine binding
Aspect: molecular function
Evidence codes: IBA biological aspect of ancestor; IEA electronic annotation; IPI physical interaction; ISO sequence orthology; ISS sequence or structural similarity

Genes annotated directly (10):
- Chrd (chordin): enables, IBA; ISO
- Chrdl2 (chordin-like 2): enables, IBA
- Eng (endoglin): contributes to, ISO
- Agrn (agrin): enables, IPI with RGD:730832 PMID:20505824; IPI with RGD:733110 PMID:20505824
- Nbl1 (NBL1, DAN family BMP antagonist): enables, IBA; ISO
- Chrdl1 (chordin-like 1): enables, IBA; ISO
- Grem1 (gremlin 1, DAN family BMP antagonist): enables, ISS; IBA; ISO
- Sost (sclerostin): enables, IBA
- Sostdc1 (sclerostin domain containing 1): enables, IBA; IEA; ISO
- Grem2 (gremlin 2, DAN family BMP antagonist): enables, IBA; IEA

Genes annotated directly: enables, IEA; ISO (7):
Scube3, Bmpr2, Gdf5, Tgfbr3, Bmpr1a, Cer1, Ucma

Genes annotated directly: enables, ISO (4):
- Bmpr1b (bone morphogenetic protein receptor type 1B)
- Comp (cartilage oligomeric matrix protein)
- Hjv (hemojuvelin BMP co-receptor)
- Tcap (titin-cap)
